GOBP_HOST_MEDIATED_PERTURBATION_OF_VIRAL_GENOME_REPLICATION
Homo sapiens, MSigDB 2026.2.Hs, GO biological process

host-mediated perturbation of viral genome replication

Exact source: GO:0044827

Members (11):
EEF1A1, IFI27, NUCKS1, PIK3C3, PPIB, STOM, TBC1D20, VAPA, VAPB, YTHDC2, ZFYVE1
